# RHO GTPases activate PAKs

Organism: Homo sapiens
Source: miEAA, miRPathDB Reactome mature

microRNAs (19):
- hsa-miR-193b-3p
- hsa-miR-200c-3p
- hsa-miR-224-5p
- hsa-miR-30c-5p
- hsa-miR-3127-5p
- hsa-miR-4311
- hsa-miR-448
- hsa-miR-4497
- hsa-miR-4777-5p
- hsa-miR-518d-5p
- hsa-miR-518e-5p
- hsa-miR-518f-5p
- hsa-miR-519a-5p
- hsa-miR-519b-5p
- hsa-miR-519c-5p
- hsa-miR-520c-5p
- hsa-miR-522-5p
- hsa-miR-523-5p
- hsa-miR-586
